Relations of Homo sapiens MTCH2 in curated interaction databases, through Pathway Commons

MTCH2 interacts with AAAS (BioGRID) [PMID 32877691]; AAR2 (BioGRID) [PMID 28515276]; ABCB7 (BioGRID) [PMID 32877691]; ABCD3 (BioGRID) [PMID 32877691]; ACAD9 (BioGRID) [PMID 32877691]; ACBD3 (BioGRID) [PMID 32877691]; ACTB (BioGRID) [PMID 31536960]; ADCK1 (BioGRID) [PMID 27499296]; ADGRE5 (IntAct/BioGRID) [PMID 28514442, 33961781]; ADSL (BioGRID) [PMID 27684187]; AFG3L2 (BioGRID) [PMID 32877691]; AGR2 (BioGRID) [PMID 30575818]; AKAP1 (BioGRID) [PMID 32877691, 34079125]; ALDH3A2 (BioGRID) [PMID 26344197, 32877691]; AMY1A (BioGRID) [PMID 33961781]; AMY1B (BioGRID) [PMID 33961781]; AMY1C (BioGRID) [PMID 33961781]; ANKRD34C (BioGRID) [PMID 31536960]; ANLN (BioGRID) [PMID 31586073]; APOC1 (IntAct/BioGRID) [PMID 32296183]; APOL2 (BioGRID) [PMID 32877691]; APOOL (BioGRID) [PMID 27499296]; ARGLU1 (BioGRID) [PMID 32877691]; ARHGAP1 (BioGRID) [PMID 32877691]; ARHGAP25 (IntAct/BioGRID) [PMID 32203420].
MTCH2 interacts with ARMC10 (BioGRID) [PMID 32877691]; ARMCX3 (BioGRID) [PMID 32877691]; ARMCX4 (BioGRID) [PMID 32877691]; ASS1 (BioGRID) [PMID 27684187]; ASXL1 (BioGRID) [PMID 36180891]; ASXL2 (BioGRID) [PMID 36180891]; ATAD3A (BioGRID) [PMID 32877691]; ATAD3B (BioGRID) [PMID 32877691]; ATG2A (IntAct) [PMID 31412244]; ATP1A1 (BioGRID) [PMID 26344197]; ATP1B1 (BioGRID) [PMID 26344197]; ATP1B3 (BioGRID) [PMID 26344197]; ATP2A2 (BioGRID) [PMID 26344197]; ATP5F1A (BioGRID) [PMID 26344197]; ATP5F1B (BioGRID) [PMID 26344197, 31536960, 32877691]; ATP5F1C (BioGRID) [PMID 26344197, 31536960]; ATP5MG (BioGRID) [PMID 26344197]; ATP5MJ (IntAct/BioGRID) [PMID 32296183]; ATP5PB (BioGRID) [PMID 26344197, 31536960, 32877691]; ATP5PD (BioGRID) [PMID 31536960]; ATP5PO (BioGRID) [PMID 26344197, 31536960]; ATP6V0D1 (BioGRID) [PMID 26344197]; ATP6V1A (BioGRID) [PMID 31536960]; ATP6V1B2 (BioGRID) [PMID 31536960]; ATPAF1 (BioGRID) [PMID 32877691].
MTCH2 interacts with BAG2 (BioGRID) [PMID 32877691]; BAG5 (BioGRID) [PMID 32877691]; BAG6 (BioGRID) [PMID 32877691]; BCAM (IntAct/BioGRID) [PMID 28514442]; BCAP31 (BioGRID) [PMID 31536960]; BCKDHA (BioGRID) [PMID 31536960]; BCL2L1 (BioGRID) [PMID 33961781]; BCL2L13 (BioGRID) [PMID 32877691]; BCLAF1 (BioGRID) [PMID 27684187]; BID (BioGRID) [PMID 33783314]; BIRC3 (BioGRID) [PMID 30948266]; BNIP3 (BioGRID) [PMID 32877691]; BNIP3L (BioGRID) [PMID 32877691]; C15orf48 (BioGRID) [PMID 27499296]; C9orf72 (BioGRID) [PMID 32877691]; CACNG2 (BioGRID) [PMID 26186194]; CALCOCO2 (BioGRID) [PMID 27684187]; CAND1 (BioGRID) [PMID 27684187]; CCNF (BioGRID) [PMID 36114006]; CD44 (IntAct/BioGRID) [PMID 28514442, 33961781]; CDCA3 (BioGRID) [PMID 32877691]; CENPF (BioGRID) [PMID 32877691]; CFTR (IntAct) [PMID 26618866, 36012204]; CHCHD10 (BioGRID) [PMID 27499296]; CHCHD3 (BioGRID) [PMID 32877691].
MTCH2 interacts with CHML (BioGRID) [PMID 32877691]; CHMP7 (BioGRID) [PMID 32877691]; CISD1 (BioGRID) [PMID 32877691]; CISD2 (BioGRID) [PMID 32877691]; CIT (BioGRID) [PMID 31586073]; CKB (BioGRID) [PMID 32877691]; CLEC2B (BioGRID) [PMID 33961781]; CLPP (BioGRID) [PMID 32628020]; CLTC (BioGRID) [PMID 26344197, 32877691]; COA3 (BioGRID) [PMID 31536960]; COQ9 (BioGRID) [PMID 27499296]; CORO1B (BioGRID) [PMID 27684187]; CORO1C (BioGRID) [PMID 31536960]; COX4I1 (BioGRID) [PMID 31536960]; COX5A (BioGRID) [PMID 31536960]; COX6C (BioGRID) [PMID 31536960]; COX7A2L (BioGRID) [PMID 31536960]; COX7C (BioGRID) [PMID 31536960]; CPT1A (BioGRID) [PMID 31536960]; CRYBG3 (BioGRID) [PMID 32877691]; CYB5A (BioGRID) [PMID 31536960, 32877691]; CYB5B (BioGRID) [PMID 32877691, 33961781]; CYB5R1 (BioGRID) [PMID 32877691]; CYC1 (BioGRID) [PMID 31536960]; DDB1 (BioGRID) [PMID 32877691].
MTCH2 interacts with DDHD2 (BioGRID) [PMID 32877691]; DDRGK1 (BioGRID) [PMID 32807901]; DDX39B (BioGRID) [PMID 27684187]; DDX5 (BioGRID) [PMID 27684187]; DGKH (BioGRID) [PMID 32877691]; DNAJA1 (BioGRID) [PMID 32877691]; DNAJA2 (BioGRID) [PMID 32877691]; DNAJC11 (BioGRID) [PMID 32877691, 35271311]; DNAJC7 (BioGRID) [PMID 32877691]; DNM1L (BioGRID) [PMID 32877691]; DNM2 (BioGRID) [PMID 27684187]; DUSP21 (BioGRID) [PMID 27432908]; DUSP22 (BioGRID) [PMID 27432908]; DUSP23 (BioGRID) [PMID 27432908, 28675297]; DUSP4 (BioGRID) [PMID 27432908]; E2F4 (BioGRID) [PMID 35253629]; ECT2 (BioGRID) [PMID 31586073]; EGLN3 (BioGRID) [PMID 26972000]; EHBP1 (BioGRID) [PMID 32877691]; EMC2 (BioGRID) [PMID 31536960]; ERAP2 (BioGRID) [PMID 27684187]; ESR1 (BIND/IntAct/BioGRID/HPRD) [PMID 15604093, 31527615]; ESR2 (BioGRID) [PMID 29509190]; ETFA (BioGRID) [PMID 32877691]; EWSR1 (BioGRID) [PMID 27684187].
MTCH2 interacts with EXD2 (BioGRID) [PMID 32877691]; FAF2 (BioGRID) [PMID 32877691]; FAM219B (IntAct/BioGRID) [PMID 26186194, 28514442, 33961781]; FANCD2 (BioGRID) [PMID 31180492]; FARSB (BioGRID) [PMID 27684187]; FBXL4 (BioGRID) [PMID 32877691]; FBXO6 (BioGRID) [PMID 22268729]; FBXW7 (BioGRID) [PMID 29346117]; FHL2 (BioGRID) [PMID 27684187]; FKBP4 (BioGRID) [PMID 32877691]; FKBP8 (BioGRID) [PMID 32877691]; FLNA (BioGRID) [PMID 27684187]; FMNL1 (BioGRID) [PMID 23182705]; FSCN1 (BioGRID) [PMID 31298480]; FUNDC2 (BioGRID) [PMID 32877691]; GEMIN4 (BioGRID) [PMID 32877691]; GET4 (BioGRID) [PMID 32877691]; GFPT1 (BioGRID) [PMID 27684187]; GK (BioGRID) [PMID 32877691]; GLP1R (BioGRID) [PMID 26272612]; GNAI2 (BioGRID) [PMID 26344197]; GOLGA3 (BioGRID) [PMID 32877691]; GPAM (BioGRID) [PMID 32877691]; GPD2 (BioGRID) [PMID 32877691]; H2AP (BioGRID) [PMID 33961781].
MTCH2 interacts with HADHA (BioGRID) [PMID 31536960]; HADHB (BioGRID) [PMID 31536960]; HAX1 (BioGRID) [PMID 32877691]; HCCS (BioGRID) [PMID 26186194]; HCST (BioGRID) [PMID 33961781]; HIF1AN (BioGRID) [PMID 26972000]; HK1 (BioGRID) [PMID 32877691]; HK2 (BioGRID) [PMID 32877691]; HNRNPA2B1 (BioGRID) [PMID 27684187]; HNRNPU (BioGRID) [PMID 22939629, 27684187]; HSCB (IntAct/BioGRID) [PMID 28380382]; HSD17B3 (BioGRID) [PMID 33961781]; HSDL1 (BioGRID) [PMID 32877691]; HSP90AB1 (BioGRID) [PMID 27684187]; HSPA4L (BioGRID) [PMID 32877691]; HSPA5 (BioGRID) [PMID 27684187]; HSPA8 (BioGRID) [PMID 27684187, 32687490]; HSPB1 (BioGRID) [PMID 27684187, 30669930]; HSPD1 (BioGRID) [PMID 27684187]; HSPH1 (BioGRID) [PMID 27684187]; IMMT (BioGRID) [PMID 27684187, 32877691]; IMPDH1 (IntAct/BioGRID) [PMID 28514442, 33961781]; INF2 (BioGRID) [PMID 32877691]; INPPL1 (BioGRID) [PMID 27684187]; INSIG1 (BioGRID) [PMID 32322062].
MTCH2 interacts with INSIG2 (BioGRID) [PMID 32322062]; KAT6A (BioGRID) [PMID 36180891]; KBTBD4 (BioGRID) [PMID 33417871]; KIF14 (BioGRID) [PMID 31586073]; KIR2DL4 (BioGRID) [PMID 33961781]; KRAS (BioGRID) [PMID 27684187]; LAMTOR1 (BioGRID) [PMID 33961781]; LARP4 (BioGRID) [PMID 32877691]; LGALS9 (BioGRID) [PMID 31995728]; LMAN1 (BioGRID) [PMID 26344197]; LMBR1L (BioGRID) [PMID 31073040]; LMNB2 (BioGRID) [PMID 32877691]; LRRK2 (IntAct) [PMID 31046837]; LYPD3 (IntAct/BioGRID) [PMID 26186194, 28514442]; MALAT1 (BioGRID) [PMID 28973437]; MAOA (BioGRID) [PMID 32877691]; MAP1LC3B (BioGRID) [PMID 33545068, 33783314]; MAPK14 (BioGRID) [PMID 36736316]; MAPK6 (BioGRID) [PMID 26972000]; MAPT (IntAct) [PMID 35063084]; MARCHF1 (BioGRID) [PMID 32877691]; MARCHF2 (BioGRID) [PMID 32877691]; MAVS (BioGRID) [PMID 32877691]; MCM2 (BioGRID) [PMID 25963833]; MFF (BioGRID) [PMID 32877691].
MTCH2 interacts with MGST1 (BioGRID) [PMID 31536960]; MICOS10 (BioGRID) [PMID 31536960]; MIEF1 (BioGRID) [PMID 32877691]; MIEF2 (BioGRID) [PMID 32877691]; MIGA1 (BioGRID) [PMID 32877691]; MIGA2 (BioGRID) [PMID 32877691]; MLX (BioGRID) [PMID 32877691]; MOV10 (BioGRID) [PMID 32877691]; MRPL37 (BioGRID) [PMID 26344197]; MTFR1 (BioGRID) [PMID 32877691]; MTFR1L (BioGRID) [PMID 32877691]; MTFR2 (BioGRID) [PMID 32877691]; MTX2 (BioGRID) [PMID 32877691]; MTX3 (BioGRID) [PMID 32877691]; MYO19 (BioGRID) [PMID 32877691]; NAA40 (BioGRID) [PMID 33916271]; NDUFA12 (BioGRID) [PMID 26344197]; NDUFA2 (BioGRID) [PMID 26344197]; NDUFA4 (BioGRID) [PMID 27499296]; NDUFA5 (BioGRID) [PMID 31536960, 32877691]; NDUFA6 (BioGRID) [PMID 26344197]; NDUFA8 (BioGRID) [PMID 31536960]; NDUFA9 (BioGRID) [PMID 31536960]; NDUFB1 (BioGRID) [PMID 31536960]; NDUFB10 (BioGRID) [PMID 31536960].
MTCH2 interacts with NDUFB5 (BioGRID) [PMID 26344197, 31536960]; NDUFB8 (BioGRID) [PMID 26344197, 31536960]; NDUFB9 (BioGRID) [PMID 26344197, 31536960]; NDUFC2 (BioGRID) [PMID 31536960]; NDUFS1 (BioGRID) [PMID 26344197, 31536960]; NDUFS2 (BioGRID) [PMID 26344197, 31536960]; NDUFS3 (BioGRID) [PMID 26344197, 31536960]; NDUFS5 (BioGRID) [PMID 31536960]; NDUFS7 (BioGRID) [PMID 31536960]; NDUFS8 (BioGRID) [PMID 31536960]; NDUFV1 (BioGRID) [PMID 31536960]; NEFL (BioGRID) [PMID 32877691]; NIPSNAP1 (BioGRID) [PMID 31536960]; NME3 (BioGRID) [PMID 32877691]; NPRL2 (BioGRID) [PMID 27684187]; NRSN1 (BioGRID) [PMID 33961781]; NSFL1C (BioGRID) [PMID 32877691]; NTRK1 (BioGRID) [PMID 25921289]; NUDC (BioGRID) [PMID 32877691]; NUDCD3 (BioGRID) [PMID 32877691]; NUDT19 (BioGRID) [PMID 32877691]; OCIAD1 (BioGRID) [PMID 27499296, 31536960, 32877691]; OFD1 (IntAct/BioGRID) [PMID 26638075]; OGDH (BioGRID) [PMID 31536960]; OPA3 (BioGRID) [PMID 27499296].
MTCH2 interacts with OPALIN (BioGRID) [PMID 33961781]; OPTN (BioGRID) [PMID 31723608, 33545068]; OXA1L (BioGRID) [PMID 27684187]; PACC1 (IntAct/BioGRID) [PMID 28514442, 33961781]; PALD1 (BioGRID) [PMID 32877691]; PAM16 (BioGRID) [PMID 31536960, 32877691]; PCBP1 (BioGRID) [PMID 27684187]; PCCB (BioGRID) [PMID 31536960]; PDCL (BioGRID) [PMID 32877691]; PDHA1 (IntAct/BioGRID) [PMID 29128334, 31536960]; PDHB (BioGRID) [PMID 31536960]; PEX5 (BioGRID) [PMID 32877691]; PGRMC2 (BioGRID) [PMID 32877691]; PHB1 (BioGRID) [PMID 26344197, 31536960]; PHB2 (BioGRID) [PMID 26344197, 31536960]; PIH1D1 (BioGRID) [PMID 28515276]; PLD6 (BioGRID) [PMID 32877691]; PLIN3 (BioGRID) [PMID 26186194]; PPP1R15B (BioGRID) [PMID 32877691]; PPT1 (BioGRID) [PMID 27684187]; PRC1 (BioGRID) [PMID 31586073]; PRKACA (BioGRID) [PMID 32877691]; PRKAR2A (BioGRID) [PMID 32877691]; PRKAR2B (BioGRID) [PMID 32877691]; PRKCH (BioGRID) [PMID 32877691].
MTCH2 interacts with PRKN (BioGRID) [PMID 35256949, 35509820]; PRR11 (BioGRID) [PMID 32877691]; PSME2 (BioGRID) [PMID 27684187]; PTPMT1 (BioGRID) [PMID 27499296]; PTPN1 (BioGRID) [PMID 32877691]; PTPN5 (BioGRID) [PMID 27432908]; PVR (IntAct/BioGRID) [PMID 28514442, 33961781]; RAB1A (BioGRID) [PMID 26344197]; RAB29 (BioGRID) [PMID 32877691]; RAB3B (BioGRID) [PMID 32877691]; RAB5A (IntAct/BioGRID) [PMID 31980649]; RAB5IF (BioGRID) [PMID 31536960]; RAB7A (BioGRID) [PMID 32877691]; RAC1 (IntAct/BioGRID) [PMID 31980649]; RBM39 (BioGRID) [PMID 27684187]; RFX3 (BioGRID) [PMID 33961781]; RHOA (BioGRID) [PMID 32877691]; RHOT1 (BioGRID) [PMID 32877691]; RHOT2 (BioGRID) [PMID 32877691]; RIC3 (BioGRID) [PMID 26186194]; RIGI (BioGRID) [PMID 32513696]; RMDN2 (BioGRID) [PMID 32877691]; RMDN3 (BioGRID) [PMID 32877691]; RNF2 (BioGRID) [PMID 24457600]; RNF4 (BioGRID) [PMID 29180619].
MTCH2 interacts with RPL31 (BioGRID) [PMID 27684187]; RPL6 (BioGRID) [PMID 27684187]; RPL7 (BioGRID) [PMID 27684187]; RPN1 (BioGRID) [PMID 26344197]; RPS27 (BioGRID) [PMID 27684187]; RPS27A (BioGRID) [PMID 27684187]; RRBP1 (BioGRID) [PMID 32877691]; RUVBL2 (BioGRID) [PMID 27684187]; RYBP (IntAct/BioGRID) [PMID 34316702]; SAMM50 (BioGRID) [PMID 32877691]; SARM1 (BioGRID) [PMID 32877691]; SARS1 (BioGRID) [PMID 27684187]; SCCPDH (BioGRID) [PMID 31536960]; SCYL3 (BioGRID) [PMID 33961781]; SDHB (BioGRID) [PMID 26344197]; SDHC (BioGRID) [PMID 26344197]; SEPTIN7 (BioGRID) [PMID 27684187]; SERPINH1 (BioGRID) [PMID 27684187]; SGPL1 (BioGRID) [PMID 26344197]; SH3BGRL (IntAct/BioGRID) [PMID 31980649]; SIRT2 (BioGRID) [PMID 32877691]; SKIC3 (BioGRID) [PMID 32877691]; SLC1A5 (IntAct/BioGRID) [PMID 28514442]; SLC25A12 (BioGRID) [PMID 32877691]; SLC25A3 (BioGRID) [PMID 26344197].
MTCH2 interacts with SLC25A46 (BioGRID) [PMID 28057766, 32877691]; SLC38A6 (BioGRID) [PMID 26186194]; SLC7A1 (IntAct/BioGRID) [PMID 28514442, 33961781]; SMCR8 (BioGRID) [PMID 32877691]; SMU1 (BioGRID) [PMID 37689310]; SNAP29 (BioGRID) [PMID 32877691]; SNAP47 (BioGRID) [PMID 32877691]; SPIRE1 (BioGRID) [PMID 32877691]; SPPL2B (IntAct/BioGRID) [PMID 28514442, 33961781]; ST13 (BioGRID) [PMID 32877691]; STBD1 (BioGRID) [PMID 32877691]; STIP1 (BioGRID) [PMID 27684187, 32877691]; STOM (BioGRID) [PMID 31536960]; STUB1 (BioGRID) [PMID 27684187, 32877691]; SUCNR1 (BioGRID) [PMID 26186194]; SUGT1 (BioGRID) [PMID 32877691]; SYAP1 (BioGRID) [PMID 32877691]; SYNE1 (BioGRID) [PMID 32877691]; SYNE2 (BioGRID) [PMID 32877691]; SYVN1 (BioGRID) [PMID 31056421]; TACC1 (BioGRID) [PMID 32877691]; TBC1D17 (BioGRID) [PMID 32877691]; TDRKH (BioGRID) [PMID 32877691]; TECTB (BioGRID) [PMID 33961781]; TEX264 (BioGRID) [PMID 27684187].
MTCH2 interacts with TGFA (BioGRID) [PMID 33961781]; TGOLN2 (BioGRID) [PMID 35696571]; TIMMDC1 (BioGRID) [PMID 32877691]; TNFRSF10C (BioGRID) [PMID 33961781]; TNFRSF13C (BioGRID) [PMID 33961781]; TOMM22 (BioGRID) [PMID 26344197]; TOMM40 (BioGRID) [PMID 26344197, 32877691]; TOMM5 (BioGRID) [PMID 31536960]; TOMM70 (BioGRID) [PMID 32877691]; TRABD (BioGRID) [PMID 32877691]; TRAK1 (BioGRID) [PMID 32877691]; TRIM67 (BioGRID) [PMID 36215168]; TSC1 (BioGRID) [PMID 32877691]; TSPAN1 (BioGRID) [PMID 33961781]; TSPAN10 (BioGRID) [PMID 33961781]; TSPAN31 (BioGRID) [PMID 33961781]; TTC1 (BioGRID) [PMID 32877691]; TUBB (BioGRID) [PMID 27684187]; UBA52 (BioGRID) [PMID 27684187]; UBB (BioGRID) [PMID 27684187, 32877691]; UBC (BioGRID) [PMID 16196087, 27684187]; UBQLN2 (BioGRID) [PMID 32877691]; UBXN4 (BioGRID) [PMID 32877691]; UBXN8 (BioGRID) [PMID 26389662]; UFL1 (BioGRID) [PMID 32807901].
MTCH2 interacts with UPK1A (BioGRID) [PMID 33961781]; UQCRC1 (BioGRID) [PMID 31536960]; UQCRC2 (BioGRID) [PMID 26344197, 31536960]; UQCRQ (BioGRID) [PMID 31536960]; USP11 (BioGRID) [PMID 36490346]; USP14 (BioGRID) [PMID 30425250]; USP30 (BioGRID) [PMID 32877691]; VAC14 (IntAct/BioGRID) [PMID 28514442, 33961781]; VAPB (BioGRID) [PMID 31536960]; VAT1 (BioGRID) [PMID 32877691]; VDAC1 (BioGRID) [PMID 26344197, 31536960]; VDAC2 (BioGRID) [PMID 26344197]; VDAC3 (BioGRID) [PMID 26344197]; VIRMA (BioGRID) [PMID 29507755]; VPS13A (BioGRID) [PMID 32877691]; VPS13D (BioGRID) [PMID 32877691]; WDR41 (BioGRID) [PMID 32877691]; WDR6 (BioGRID) [PMID 32877691]; WIF1 (BioGRID) [PMID 33961781]; WNT4 (IntAct/BioGRID) [PMID 26186194, 28514442, 33961781]; WWOX (BioGRID) [PMID 30619736]; XRN1 (BioGRID) [PMID 15231747]; YKT6 (BioGRID) [PMID 32877691]; YWHAZ (BioGRID) [PMID 27684187]; ZBTB2 (BioGRID) [PMID 33301849].
MTCH2 interacts with ZC3HAV1 (BioGRID) [PMID 32877691]; ZNF598 (BioGRID) [PMID 28685749]; ZNF782 (BioGRID) [PMID 31536960]; ZRANB1 (BioGRID) [PMID 35944360].